# MP_SMALL_CLAVICLE

Organism: Mus musculus
Source: MSigDB 2026.2.Mm, Mammalian Phenotype Ontology

reduced size of one or both of the doubly curved long bone that forms part of the shoulder girdle and articulates with the sternum and the scapula

Members (7):
- Cacna1s (calcium channel, voltage-dependent, L type, alpha 1S subunit)
- Fig4 (FIG4 phosphoinositide 5-phosphatase)
- Ifitm5 (interferon induced transmembrane protein 5)
- Phex (phosphate regulating endopeptidase homolog, X-linked)
- Runx2 (runt related transcription factor 2)
- Sp7 (Sp7 transcription factor 7)
- Tbx15 (T-box 15)

Exact source: MP:0004338
